benign recurrent intrahepatic cholestasis 2
Rattus norvegicus, Alliance of Genome Resources disease annotations

A benign recurrent intrahepatic cholestasis characterized by autosomal recessive inheritance that has material basis in mutation in the ABCB11 gene on chromosome 2q31.

Identifier: DOID:0070232
Synonyms: benign recurrent intrahepatic cholestasis 2 (BRIC2); benign recurrent intrahepatic cholestasis type 2; BRIC2; BRIC type 2
Parent terms: is a autosomal recessive disease; is a benign recurrent intrahepatic cholestasis
Evidence codes: IEA electronic annotation

Associated genes (1):
- Abcb11 (ATP binding cassette subfamily B member 11): implicated via orthology, IEA based on ABCB11 (Hsa)
